Lophonetta specularioides: curated Gene Ontology annotations
Source: UniProt-GOA
Evidence codes: IDA direct assay; ISS sequence or structural similarity

membrane (cellular component, GO:0016020)
- CPD (Carboxypeptidase D): located in, ISS

proteolysis (biological process, GO:0006508)
- CPD: involved in, ISS

metallocarboxypeptidase activity (molecular function, GO:0004181)
- CPD: enables, ISS

zinc ion binding (molecular function, GO:0008270)
- CPD: enables, IDA PMID:10545093
